microtubule cytoskeleton
Xenopus laevis, Gene Ontology annotations

The part of the cytoskeleton (the internal framework of a cell) composed of microtubules and associated proteins.

Identifier: GO:0015630
Parent terms: is a cytoskeleton
Child terms with annotated genes: manchette (1); microtubule organizing center (328); spindle (208); microtubule (99); microtubule associated complex (70)
Aspect: cellular component
Further genes annotated only to more specific terms: 523
Evidence codes: IEA electronic annotation; ISS sequence or structural similarity

Genes annotated directly (3):
- gapdh.S (glyceraldehyde-3-phosphate dehydrogenase S homeolog): located in, ISS
- ppp1r42.L (protein phosphatase 1 regulatory subunit 42 L homeolog): located in, ISS
- spast.S (spastin S homeolog): colocalizes with, ISS

Genes annotated directly: located in, IEA (44):
apc.L apc.S apc2.L cep43.L cimip2b.S cimip2c.S clip1.L clip2.L clip2.S dctn1.L dctn1.S dnai1.L dst.L dynll1.L dynll1.S dynll2.L enkd1.L enkur.L fes.L fes.S hdac6.L lats1.S map7.S map7d1.L map7d1.S
map7d2.L map7d2.S prc1.2.L prc1.2.S prc1.L prc1.S spag6.L tekt1.L tekt1.S tekt2.L tekt2.S tekt3.L tekt3.S ttbk1.L ttbk1.S ttbk2.L ttbk2.S tubg1.L tubg1.S
